Organism: Escherichia coli K-12 MG1655
Source: iModulonDB, dataset modulome
Method: independent component analysis of an RNA expression compendium
Expression variance explained: 0.17%

Member genes:
- ydfX (b1568): Qin prophage; uncharacterized protein YdfX [Function unknown]
- dicC (b1569): putative DNA-binding transcriptional regulator DicC
- ydfA (b1571): Qin prophage; DUF1391 domain-containing protein YdfA [Function unknown]
- ydfB (b1572): uncharacterized protein YdfB
- ydfC (b1573): Qin prophage; uncharacterized protein YdfC
- dicB (b1575): cell division inhibition protein DicB
- ydfE (b1577): Qin prophage; protein YdfE [Replication, recombination and repair]

iModulon: Qin Prophage-1 iModulon
Function: Unknown
Category: Prophage
